ink
Homo sapiens, Harmonizome dataset TISSUES Text-mining Tissue Protein Expression Evidence Scores

The black protective secretion of a cephalopod; The ink is composed mostly of melanin and has been used as the artists pigment, sepia. (BRENDA Tissue and Enzyme Source Ontology, BTO_0000629)

Set type: tissue
Association: protein-tissue associations from automated text-mining of biomedical literature
Measurement: association by text-mining

Genes (80):
CDKN2A CIB1 MCM9 RASEF AK6 CDK4 CDK6 CDKN1A CDKN2D KAT6A ERAP2 SLC25A30 CDK2 CD1D MIRLET7D SETDB1 IL22 CUTA ZBTB7B ERAP1 SBDS KIN CDKN1C KLRB1 ADORA2B
KLRD1 TP53 SPRY2 PDPK1 SATB1 MTA1 COPS5 IGLV2-8 EIF4EBP1 RPS6KA1 CCND1 CDK7 DAPK1 SIX2 TOX CDKN1B BUB1B CDKN2B SP3 SMAD5 GSTP1 ALAS1 JUN CD226 SQSTM1
BCKDHA LDB3 PTTG1 SMPD2 RB1 YBX1 CTCF MYF6 IL1R1 LUM CHKA MTOR SPHK1 HDAC9 AKT1 SKP2 ADORA2A H3-7 RASSF1 H3-3B H3-3A MAPK9 HSF1 DSP CA9
WNT1 GADD45A CD4 EIF4E MAPK8
